Compound: CARBAZOLE
Species: Homo sapiens
Database: DSigDB
Evidence: text mining of abstracts

Genes named with it (11):
- CXCR1 (C-X-C motif chemokine receptor 1): PMID 23576465, 21579233, 22259583, 24279878, 24428670
- CASR (calcium sensing receptor): PMID 20139612, 23808156, 21565929, 21708189, 21948045, 22232235
- GYPE (glycophorin E (MNS blood group)): PMID 24837423, 24837423, 23950218, 23950218, 23950218
- IL10 (interleukin 10): PMID 22491429, 20350561, 24749687, 23580432, 21097750
- PAH (phenylalanine hydroxylase): PMID 19319481, 20676606, 22115084, 21706407, 24416442
- CYP2C8 (cytochrome P450 family 2 subfamily C member 8): PMID 22762504, 21883026, 21809388, 22867086, 22392998, 22392998
- IL6 (interleukin 6): PMID 22649193, 20350561, 24749687, 23580432, 22952984
- TP53 (tumor protein p53): PMID 22306306, 21809388, 23560721, 23315175, 23315175, 23573145
- FDXR (ferredoxin reductase): PMID 25036142, 22727022, 22232235, 21045300, 24192370, 24584240
- AHR (aryl hydrocarbon receptor): PMID 24194396, 23836658, 22019820, 22762504, 21883026, 20852066
- IL27 (interleukin 27): PMID 23533402, 22649193, 25045206, 25045206, 22491429, 22491429
